Gene list: IPC-298
Species: Homo sapiens
Database: Enrichr library DepMap WG CRISPR Screens Broad CellLines 2019
Set type: genes whose CRISPR knockout reduces the fitness of a cancer cell line
Resource: https://depmap.org/

Genes (368):
ABT1, ACACA, ACAD9, ACLY, ACOT12, ACTR3, ACTR5, ADNP, AGAP2, AHCYL1, AIP, AMD1, AMY2A, ANKRD17, ARF1, ARHGAP1, ARHGEF7, ARID3A, ARMC6, ARPC2, ARSB, ATF1, ATIC, ATP1B3, ATP23,
ATP5F1A, ATP5MC1, ATP5MG, ATP5PB, B4GALNT2, BAG2, BPTF, BRD2, BRD8, BRPF1, BTF3, C12orf56, C17orf58, C8orf33, CAD, CAMLG, CAND1, CARS2, CASC3, CAST, CCNL2, CDH5, CDK4, CDK5RAP2, CDYL,
CENPP, CEP152, CEP55, CEP68, CHTOP, CIMIP2A, CKAP2, CKAP2L, CLCC1, CLK2, CLPS, CLTB, CNBP, CNPY2, COA3, COA5, COA6, COG6, COG7, COMMD8, COQ5, COQ7, COX10, COX11, COX16,
COX18, COX19, COX4I1, COX6B1, CPAMD8, CS, CTDNEP1, CTU1, CYB5B, CYFIP1, DARS2, DDA1, DDI2, DDN, DDX19B, DDX28, DERL2, DET1, DHFR2, DIDO1, DLD, DMAC1, DNMT1, DOT1L, DPY30,
ECSIT, EED, EEF1E1, EIF3J, ELMO2, ELOA, ELOVL1, EMC6, ENKD1, EP300, EPC1, EPC2, EPS8L3, EXOC2, FASN, FBXL14, FBXW11, FDX1, FEM1A, FH, FOXRED1, FSAF1, FURIN, FZR1, GABPB1,
GATB, GATC, GCSH, GFM2, GNAQ, GNPNAT1, GPHRA, GPR61, GTPBP10, H1-4, H2AC18, H2BC3, HCRTR1, HDAC7, HEATR3, HES7, HOMER3, HSPA8, IBA57, ICMT, IGF2BP3, ILK, INTS12, IQCN, IRS2,
ISCA1, ITGAV, JTB, KEAP1, KIF20A, KIF22, KIF27, KPNA6, KRT17, LAMTOR1, LARP1, LARP4, LCE1E, LCMT1, LIAS, LIMS1, LINC02875, LIPT1, LURAP1, MAEA, MALSU1, MAPK1, MAPRE1, MEAF6, MED23,
MED24, MED27, MED31, MEN1, MICOS13, MINDY2, MRM2, MRM3, MRPL22, MRPL23, MRPL24, MRPL37, MRPL42, MRPL44, MRPL46, MRPL47, MRPL48, MRPL51, MRPS15, MRPS17, MRPS2, MRPS28, MRPS30, MTERF3, MTG1,
MTRNR2L1, MYBPHL, MYCBP, MYO10, MYO18A, NARS2, NBPF6, NDUFA10, NDUFA5, NDUFA9, NDUFAF1, NDUFAF5, NDUFAF7, NDUFB2, NDUFB3, NDUFB5, NDUFB7, NDUFB9, NDUFC1, NDUFC2, NDUFS1, NDUFS3, NDUFS7, NDUFS8, NDUFV1,
NDUFV2, NGLY1, NKX2-5, NRAS, NSRP1, NSUN4, NUBPL, OGDH, OPA1, OR1E2, OR3A3, OR4A47, OR4D9, OR4N2, OS9, OVCA2, PABIR1, PAICS, PCED1B, PDCD6IP, PDHB, PDS5A, PDZK1IP1, PEF1, PET100,
PEX1, PFAS, PGM3, PGPEP1, PIAS1, PIGH, POLG, PPME1, PRAC1, PRKAR1A, PRKCE, PRODH, PRSS50, PSMF1, PTCD1, PTP4A1, PTTG1, PUS1, RABEP1, RAC3, RAD1, RAF1, RASGRP1, RBFA, RFK,
RGPD2, RHOA, RHOC, RMND5A, RPIA, RPL26L1, RPUSD4, RRAGA, SAMD4A, SAP130, SCO1, SCRT1, SDHAF1, SEPHS1, SHOC2, SLC14A2, SLC1A5, SLC35E2A, SLC35G6, SLC4A5, SLC4A7, SLC9D1, SMARCA5, SMG8, SMPD1,
SNRPA, SOX10, SOX15, SOX5, SOX9, SPTSSA, SREBF1, SSB, STT3A, SURF1, SYNCRIP, SYPL2, TAF13, TAF4, TAMALIN, TBC1D28, TFB1M, TIMMDC1, TIPRL, TM2D1, TM2D3, TMT1A, TOMM70, TOP2B, TPM4,
TRAPPC2L, TRIM37, TRIM49C, TRIT1, TRMT10C, TRMT6, TRMT61A, TRNP1, TRUB2, TUBA1A, TUBD1, TUSC2, TVP23C, TYMS, TYW1B, UBE2C, UBE2G2, UBE2Z, UMPS, UPF3A, UQCC1, UQCC2, USH1G, USP6, UTP6,
VCPIP1, VEZF1, VPS16, VPS37C, VPS39, WDR48, WDTC1, WRAP53, WWTR1, YPEL1, YTHDF2, ZBTB39, ZC3H10, ZEB2, ZFR, ZGRF1, ZNF133, ZNF367
